Transcription factor: SNAI1 (snail family transcriptional repressor 1)
Organism: Homo sapiens
Source: TFLink, small- and large-scale evidence

Targets (223):
AAAS, ABHD18, ACLY, ACOX3, ACP2, ACTMAP, ADAMTS6, AHSA1, AIDA, AKT1S1, ANKHD1, ANKHD1-EIF4EBP3, APH1B, ARRDC3, ASCC2, ATF2, ATL1, ATP5PB, BAG6, BANP, BCLAF1, BRD8, BROX, C17orf75, CAPN10,
CAPZA2, CCAR2, CCDC14, CCDC146, CCL2, CCL5, CDH1, CDH2, CEP95, CFAP20, CFAP418, CHAC1, CLDN3, CLDN7, CNBD2, COQ7, CSNK2A1, CXADR, CXCL8, CYB5D1, DDR1, DDX18, DDX5, DEDD2, DGKA,
DNAAF19, DRC10, DSTYK, EDC3, EEF1G, EFTUD2, EHD1, EIF2S2, EIF3E, ELOA3DP, EPB41L5, ERAP1, ERCC1, FAM187A, FAM229B, FDPS, FN1, FNTB, FOS, FOSL1, FZR1, G3BP1, G3BP2, GABPB1, GANC,
GBA1, GLRX, GNAL, GRHL2, H3-3A, HAUS5, HBEGF, HEXA, HEXIM1, HIGD2A, HMBOX1, HNRNPL, HOMER1, HSD17B11, HYPK, IGLV6-57, IK, INTS14, INTS4, INTS9, KIF18A, KIF20A, KLHDC4, LAPTM4A, LCN15,
LRIG2, MAGOHB, MAP4K5, MCCC1, MCM3, MCM7, MED4, METTL15, METTL2B, MFAP1, MFSD8, MGRN1, MIEF2, MLLT3, MOCS2, MRPL1, MRPL43, MT-CO1, MT-ND5, NAA38, NAA60, NASP, NDC1, NDUFA11, NDUFA2,
NDUFA9, NDUFC1, NDUFV2, NEDD9, NFE2L2, NME1, NME2, NOP16, NOSIP, NR1H3, OAS1, OSGEPL1, PCDH12, PCGF1, PCLAF, PEBP1, PHF14, PIM1, PITPNM1, PLPP5, POC5, POLR1H, POU6F1, PPIB, PPP2CA,
PPP3CB, PRMT5, PRRG2, PRSS37, PTBP1, PYM1, R3HDM1, RAB11A, RABGGTB, RBBP4, RDH13, RNF19A, RPL18A, RPL5, RPS20, RPS6, SCAMP2, SCAND1, SEC11C, SEC22B, SEC23B, SELENOT, SEMA4B, SERINC4, SET,
SIN3A, SLC24A1, SLC68A1, SMAD3, SMG9, SNAI1, SNRPA, SRBD1, SSBP1, STAT6, STX16, STX16-NPEPL1, TBC1D17, THBS1, TMEM101, TMEM87A, TNF, TNPO3, TOR1AIP1, TPCN1, TRIP4, TRMT44, TSLIG1, TSPAN31, TTC5,
TUFT1, TWNK, UBE2M, UBP1, UQCC6, VDR, VIPAS39, VMAC, WDR77, YJU2, ZC3H10, ZNF133, ZNF223, ZNF225, ZNF354B, ZNF358, ZNF526, ZNF687, ZNF749, ZNF785, ZNFX1, ZRANB3, ZSCAN25
